# galactose metabolic process

Organism: Xenopus laevis
Source: Gene Ontology annotations
Aspect: biological process
Evidence codes: IEA electronic annotation

The chemical reactions and pathways involving galactose, the aldohexose galacto-hexose. D-galactose is widely distributed in combined form in plants, animals and microorganisms as a constituent of oligo- and polysaccharides; it also occurs in galactolipids and as its glucoside in lactose and melibiose.

Genes annotated directly: acts upstream of or within, IEA (6):
gale.L gale.S galk1.L galk2.L galm.L galt.S

Identifier: GO:0006012
Synonyms: galactose metabolism
Parent terms: is a hexose metabolic process
Child terms with annotated genes: galactose catabolic process (1)
